Organism: Homo sapiens
Source: MSigDB 2026.2.Hs, GO biological process

Members (5):
STX5 CDK1 GOLGA2 VRK1 PLK3

Set: GOBP_GOLGI_DISASSEMBLY
Golgi disassembly
Exact source: GO:0090166
